Organism: Homo sapiens
Source: Harmonizome dataset DisGeNET Gene-Disease Associations
Set type: disease
Association: gene-disease associations curated from genetic association studies
Measurement: genetic association by data aggregation from genome-wide association and other genetic association studies

Genes (161):
LALBA GBA1 LZTR1 GJA1 TNFRSF1A HLA-DRB5 LOC102723971 SPARCL1 FOXP3 PRL NPHS1 PLD1 TNF CISH UBE2A TNFRSF11B MBP CCL20 ACE CLDN11 ERV3-1 GFAP IL21 CYP2R1 MAPK1
RBM45 IL1B HLA-DQA1 TLR4 YY1 CAT DPP4 MPO APOE IL17D HAAO IFNAR2 DMTN NKX2-5 LBR COMT TGFB1 ITGA4 HAVCR2 PON1 IL6 COL11A2 CHST3 IL10 RELN
IL3 IL17A IL2RA PEPD ABCC6 HCCS CXCL13 XYLT1 HLA-DRB1 VEGFA ADIPOQ CD68 ADRB2 KNG1 IL23A DESI2 NOTCH2 XYLT2 AGER ALB CD1E MCTP2 LAG3 TH PRKAR1A
TP73 HCAR2 MB ZNF148 LIF VDR LAMC2 HLA-DPB1 TNFSF15 PTPN2 SLC2A4 IFNB1 GRM8 TUG1 SERPINA1 MMP3 MIF DLL1 BMP4 SYN3 MTR IL6ST CRP PTX3 IL27
MX1 GATA3 FBN1 BDKRB1 SIRT1 CPB2 BDNF NR1H4 LEP PML NFE2L2 ADAMTSL2 IL4 EPHB2 CHI3L1 SULT1E1 NPPB BFAR HELB TGFB3 HMOX1 MYT1 IFNG NFKB1 CCL2
NEFL B2M SERPINE1 IL22 CSF2 ARHGAP24 IL13 IL18 IFNAR1 ISG20 SOD1 CCR5 PLAT ERG COL2A1 NOTCH1 C3 IL1A TNFSF11 ATG5 SNCA CD24 RAB3GAP1 GRM4 CIITA
IL1RN CD1D TAP2 SELPLG MMP2 MYDGF CD14 KLRB1 PSMB6 MYCN IRS1

Gene set: Mitral Valve Stenosis
A mitral valve disease that is characterized by the narrowing of the orifice of the mitral valve of the heart. (Human Disease Ontology, DOID_1754)
Link: https://www.disgenet.org/browser/0/1/0/C0026269
